# BIOCARTA_RANKL_PATHWAY

Organism: Homo sapiens
Source: MSigDB C2, Enrichment Map gene sets

Genes (14):
- IFNAR2 (interferon alpha and beta receptor subunit 2)
- FOS (Fos proto-oncogene, AP-1 transcription factor subunit)
- IFNAR1 (interferon alpha and beta receptor subunit 1)
- MAPK8 (mitogen-activated protein kinase 8)
- EIF2AK2 (eukaryotic translation initiation factor 2 alpha kinase 2)
- TNFRSF11A (TNF receptor superfamily member 11a)
- FOSL2 (FOS like 2, AP-1 transcription factor subunit)
- TRAF6 (TNF receptor associated factor 6)
- TNFSF11 (TNF superfamily member 11)
- IRF9 (interferon regulatory factor 9)
- RELA (RELA proto-oncogene, NF-kB subunit)
- FOSL1 (FOS like 1, AP-1 transcription factor subunit)
- NFKB1 (nuclear factor kappa B subunit 1)
- IFNB1 (interferon beta 1)
